DGIdb Drug Targets 2026
Organism: Homo sapiens
Source: Harmonizome
Sets of proteins targeted by drugs by data aggregation

## MITOFLAXONE
Genes: ANPEP, CSF2

## APADAMTASE ALFA
Genes: ADAMTS13

## ARUNDIC ACID
Genes: S100B, ADRB3

## AVIPTADIL
Genes: ADRA2B, ADRA1B, ADRA1D, ADRA2A, ADRA2C, ADRA1A

## APRATASTAT
Genes: ADAM17, MMP13, MMP1

## TORIPALIMAB
Genes: PDCD1, KIT, NRAS, BRAF, PIK3CA

## AMOSULALOL
Genes: ADRB3, ADRA2C

## CAMONSERTIB
Genes: CCNE1, RAD51C, ATR, ATM

## ENALAPRILAT
Genes: ACE

## DINITRAMINE
Genes: AR

## TLQP-21
Genes: C3AR1

## TRANDOLAPRIL
Genes: PTPRD, CES1, ACE, GRK5

## MONATEPIL
Genes: AR

## RUPITASERTIB
Genes: RPS6KB1, AKT3

## AS95
Genes: ADORA2B

## ACOTIAMIDE
Genes: ACHE

## PIPOBROMAN
Genes: KDM4E, ALDH1A1, NFE2L2

## ACROLEIN
An enal that is prop-2-ene with an oxo group at position 1. (Chemical Entities of Biological Interest Ontology, CHEBI_15368)
Genes: TRPA1, ALDH1A1, NFE2L2

## CILENGITIDE
Genes: ITGB5, ITGB3, ITGAV, ITGA5, BCL2

## HARMALOL
A harmala alkaloid in which the harman skeleton is hydroxy-substituted at C-7 and has been reduced across the 3,4 bond. (Chemical Entities of Biological Interest Ontology, CHEBI_27943)
Genes: BRCA1, BLM, HSD17B10, MAPT

## SULFAMIDE
Genes: CA2, CA1

## DAROLUTAMIDE
Genes: AR

## PINACIDIL
Genes: ABCC9, CALCA, KCNJ11, CYP3A4

## TAPINAROF
Genes: AHR

## DIDS
Genes: CLCNKA, CLCNKB, CLCN7, CLCN6, ANO1

## CAPMATINIB
Genes: MET, PTEN, BRAF

## COMPSTATIN
Genes: C3

## MECLOFENAMATE
Genes: TRPM4, ALOX5, COX8A, PTGS1, PTGS2

## MIPS521
Genes: ADORA1

## FIMASARTAN
Genes: AGTR1

